Organism: Homo sapiens
Source: DISEASES (Jensen lab), knowledge channel; confidence from 1 to 5

Genes annotated directly (1):
- LRP5 (LDL receptor related protein 5): confidence 5, MedlinePlus

Further genes annotated to more specific terms (1):
- MMP14 (matrix metallopeptidase 14)

Term: osteoporosis
A bone resorption disease characterized by decreased density of normally mineralized bone which results in the thinning of bone tissue and decreased mechanical strength.
Identifier: DOID:11476
Synonyms: age-related bone loss; age-related bone losses; age-related osteoporoses; age related osteoporosis; involutional osteoporosis; Osteoporoses
Parent terms: is a bone resorption disease; is a Metabolic Bone Diseases; is a Diseases of the Aged
Child terms with annotated genes: Winchester syndrome (1); idiopathic juvenile osteoporosis (1)
